positive regulation of deadenylation-independent decapping of nuclear-transcribed mRNA
Canis lupus familiaris, Gene Ontology annotations

Any process that activates or increases the frequency, rate or extent of deadenylation-independent decapping of nuclear-transcribed mRNA.

Identifier: GO:1901835
Synonyms: activation of deadenylylation-independent decapping; positive regulation of deadenylylation-independent decapping; up regulation of deadenylation-independent decapping of nuclear-transcribed mRNA; up regulation of deadenylylation-independent decapping; up-regulation of deadenylation-independent decapping of nuclear-transcribed mRNA; up-regulation of deadenylylation-independent decapping
Parent terms: is a positive regulation of mRNA catabolic process; is a regulation of deadenylation-independent decapping of nuclear-transcribed mRNA
Regulates: positively regulates deadenylation-independent decapping of nuclear-transcribed mRNA
Aspect: biological process
Evidence codes: IEA electronic annotation

Genes annotated directly (1):
- ZFP36 (ZFP36 ring finger protein): involved in, IEA
